Organism: Drosophila melanogaster
Source: Alliance of Genome Resources disease annotations
Evidence codes: IEA electronic annotation

Associated genes (1):
- Timp (Tissue inhibitor of metalloproteases): implicated via orthology, IEA based on TIMP3 (Hsa), Timp3 (Mmu)

Disease: Sorsby's fundus dystrophy
A hereditary retinal dystrophy that is characterized by loss of central vision as a result of macular disease by the fourth to fifth decade and peripheral visual loss in late life, and that has material basis in autosomal dominant inheritance of heterozygous mutation in the TIMP metallopeptidase inhibitor 3 (TIMP3) gene on chromosome 22q12.
Identifier: DOID:0090114
Synonyms: Fundus Dystrophy, Pseudoinflammatory, of Sorsby; Macular Dystrophy, Hemorrhagic; SFD; Sorsby fundus dystrophy; TIMP3-RELATED CONDITION; TIMP3-RELATED DISORDERS
Parent terms: is a autosomal dominant disease; is a macular degeneration; is a hereditary retinal dystrophy
